Organism: Bos taurus
Source: Gene Ontology annotations
Aspect: cellular component
Evidence codes: IEA electronic annotation

Genes annotated directly (2):
- BMS1 (BMS1 ribosome biogenesis factor): part of, IEA
- IMP3 (IMP U3 small nucleolar ribonucleoprotein 3): part of, IEA

Further genes annotated to more specific terms (89):
RRS1, NOP14, RPS3A, ZNF622, NSA2, RPS11, TSR1, LOC505600, AATF, SLX9, XRCC5, EXOSC10, WDR74, RIOK2, RPS5, NOB1, NOP58, DIMT1, BOP1, RIOK1, NGDN, RPS8, E1BGR6, RIOK3, RRP36,
PNO1, DCAF13, LTV1, TBL3, KRR1, RPS16, A0A3Q1MB96, RRP7, UTP11, UTP15, BYSL, UTP14A, KRI1, DDX54, PDCD11, PES1, NOC2L, UTP4, NAT10, HEATR1, RPS27, MAK16, EBNA1BP2, RPS9, RPS17,
NOL10, WDR36, RRP9, DNTTIP2, SRFBP1, EMG1, UTP3, WDR75, RRP1, RPS27A, RPS28, RRP1B, MRTO4, WDR43, RPS19BP1, RPS24, FBL, UTP20, RPF1, NOP56, RPS12, UTP23, SNU13, WDR3, RPS6,
RPS13, IMP4, FTSJ3, RPS7, PWP2, RPS23, NOC4L, RCL1, WDR12, RPS15A, FCF1, DHX37, RPS19, MPHOSPH10

GO term: preribosome
Any complex of pre-rRNAs, ribosomal proteins, and associated proteins formed during ribosome biogenesis.
Identifier: GO:0030684
Parent terms: is a ribonucleoprotein complex
Child terms with annotated genes: 90S preribosome (21); preribosome, large subunit precursor (14); preribosome, small subunit precursor (11); small-subunit processome (63)
